Organism: Homo sapiens
Source: ChEA3 tissue library, circulatory
Content: genes co-expressed with the factor in samples of this tissue

Co-expressed genes (300):
EEF1DP8, RP11-697G4.4, RP5-877J2.1, RPL26P20, DCAF8L1, MTCYBP12, CCL14, AC083939.1, SNRPCP10, AC114755.5, RPL12P46, GIMAP1-GIMAP5, RP11-21C4.4, VASH1, RP11-463C8.5, CEACAMP3, COX6CP4, SCGB3A1, OR10H2, RP11-178L8.1, RP1-93L7.4, KLRG1, LSP1P3, AC016696.1, AFAP1L2,
RP11-178C3.7, WNT9A, FBP2, RP11-379I19.2, RP11-585K6.2, CD34, IGHV1OR16-3, ATP5MC1P1, OR7E8P, RP11-193H5.9, RP11-686N4.1, RP4-717M23.2, RPL37P21, RP11-82O2.2, RP11-539D10.1, RP11-265D19.6, AGGF1P4, SLC2A7, ARSD, RP11-292K15.1, INHBB, PGBDF, AQP1, KLF2P3, FAM89A,
RP11-107P7.1, TRAV10, MRPL32P1, MTND5P4, CYP26A1, IFNA21, ANKRD26P2, GIMAP8, RP11-1012A1.10, RTL10, AC079305.5, BCL2L10, HCRTR1, RP11-125F14.2, OR4A12P, OR5D14, KIR3DS1, CASP10, STOML3, RP11-169D4.3, GIMAP6, CLDN5, RP11-15H7.2, RP11-846F4.11, CTD-2319I12.9,
CDY6P, RALB, MTCYBP19, CALHM4, RPS7P2, ARHGAP42P1, CCDC178, DUXAP4, RPSAP23, HTR1A, RP11-263C16.2, RP11-958J22.2, OFD1P5Y, CHST15, GLYATL3, FMO8P, AC093166.1, OR1N2, RP11-356O24.1, AE000658.30, CFC1, BMX, RP1-39G22.4, MRGPRX1, RP11-622O11.5,
RNF144B, LRIG3, MMP28, HSPD1P15, OACYLP, AC079781.8, GJC3, MARCHF8, HERC2P11, HEPN1, UBE2V2P1, RP5-1068B5.1, FAM47A, ENTREP1, CCDC187, MTCO1P45, RETNLB, RP11-798K23.5, PAWRP1, OR4D10, TRAV1-1, ITLN2, RNF144A, HIGD1AP13, TCN2,
LA16C-360H6.2, NAXE, NAT8, TPD52L3, OR51D1, RP11-336N8.1, KLHDC8B, FAM124B, MRPL57P3, DAPK1, AC243790.1, H2BC9, SLC25A39P2, RPL32P29, OR2L3, RP11-495P10.4, CIMIP7, THAP12P6, LTA4H, OR4D9, OR9I1, PDE4B, RP11-708H21.1, H2BC14, RP11-433A19.2,
SCHIP1, H2AC14, BTG2, RP11-386I14.2, UNC93A, AWAT2, RIT2, RBPMS2P1, DEFB118, OSTCP4, GRXCR1, H2AC3P, EIF4E1B, SAMD13, MYO7A, RP4-560B9.4, BCL2L11, PIR, RP11-506K19.1, IFNA14, CPN1, H3C1, H2BC10, BOLA2P3, CTD-3074O7.7,
RP13-16H11.9, OR11G2, SMAD1, OR10AD1, CLEC14A, GRB10, KCNK18, TRGV9, CTDSPL, ZSWIM5P2, RBPJP2, KIR2DS4, GMPR2, COX6CP2, YPEL2, GPC5, RP11-137N23.1, DPPA3P1, NLRP4, U91328.2, NRADDP, H2BC4, H3C6, IGBP1, H3C3,
KRT75, IGLV7-35, SPNS2, AC226150.3, GIMAP1, H3C15, H3C14, RP11-640A1.4, H3C10, UIMC1, H3C7, RGS3, RP11-162I7.2, LMO2, TSPAN6, GOLT1A, AC107083.1, NAT8B, SNCAIP, ALDH1A1, MAN1C1, AC087499.4, RP11-395I6.1, SYT4, RP11-382B18.5,
TGFBRAP1, H2AC25, CNTNAP3P1, TAAR5, RP11-573M3.4, AC011513.3, OR2T5, RP11-382A18.3, OR2T29, MRPS27, OR51A7, OR52E2, RP11-88L20.1, RP11-29O6.2, RP11-1H8.6, RP11-548K12.7, OR51G1, H3C11, KRTAP20-4, OR2T34, TPRX1P1, HIGD2B, CICP13, KRTAP6-3, CYCTP,
DNM1P49, HMHB1, IFNA10, KRTAP9-8, OR7D4, REG3G, RP1-281E18.1, RP11-168J5.2, RP11-408E5.4, RP11-51L5.7, RP11-805L22.1, SOCS2P1, TRIM77BP, ZCCHC13, RP11-231C14.8, OR1C1, OR10G1P, TRAV25, RP11-513D4.3, KRTAP4-4, OR4A11P, OR8B8, SERPINA4, RCBTB2, OR14A2,
RNY4P13, TRAV7, IQCF5, OR5BS1, RP11-1166P10.8, SNX3P1Y, GLYCAM1, TIPE1, TRBV25OR9-2, RP11-248C1.3, OR5A1, OR51S1, AC007908.1, RP11-3M1.3, OR7G3, H2AC13, CBY2, MRM3P1, OR3A5P, SETD6P1, BSNDP3, CRYGB, HNRNPMP2, OR2Y1, KRTAP19-3

Transcription factor: FIGLA (folliculogenesis specific bHLH transcription factor)
